E2F4 (E2F transcription factor 4)
Homo sapiens, ChEA3 tissue library, fibroblast

Content: genes co-expressed with the factor in samples of this tissue

Co-expressed genes (300):
PES1, U2AF2, PTBP1, VARS1, SPINDOC, CLUH, PRRC2A, CCAR2, PSMD3, CAPN15, SCRIB, DGKZ, PPP6R1, EDC4, DHX37, SRRT, TELO2, FLII, HIRA, SENP3, APH1A, GRK2, SMG5, BAG6, HDGF,
NACC1, RHOT2, UPF1, RAVER1, NELFB, EIF4G1, ANAPC2, MOGS, RANGAP1, TRIM28, XPO6, NEURL4, CHTF8, ATXN7L3, SGTA, PRPF19, NDOR1, MTA1, INTS1, NOL6, ARHGEF1, GCN1, PLCB3, ATAD3A, GANAB,
DCAF15, CARM1, PPP5C, STRN4, PCNX3, TRAF7, ATXN2L, STIP1, SYMPK, RPS6KA4, LLGL1, ILF3, MED24, KLC2, SF1, ARHGDIA, CPSF1, GTF2H4, TAF1C, TMEM259, ZDHHC8, IRAK1, CPSF7, ERF, PRKCSH,
PPM1G, SCAF1, AXIN1, PTPA, SND1, RIC8A, KMT2B, AKT1, LRFN4, CIZ1, SSRP1, HGS, ACIN1, USP5, NOC2L, ZNF598, DLST, NUP188, HNRNPL, POLD1, DDX39B, FBXL19, KLHL17, ZBTB12, RAB5C,
CSNK1G2, CAD, PPP1R12C, RAB35, LRRC59, VAV2, TYK2, MTA2, INPPL1, DGCR2, CDC37, SCYL1, STARD3, PLCG1, RPL7A, RECQL4, BCAR1, REXO1, WDR6, TCF3, CEP170B, LMNB2, INO80E, SNRNP70, MYBBP1A,
UBTF, ARFGAP1, EXOC7, MINK1, FLNA, UBA1, BLTP2, PIEZO1, TTLL12, SF3A2, CCDC86, SNRNP200, GIPC1, DDX23, CACTIN, CMTR1, ELAC2, ADAM15, DNM2, TRABD, PRPF8, DHX38, NPLOC4, CASKIN2, KHSRP,
CNOT3, CDH24, SART1, TSC22D4, BOP1, GLYR1, ZNF653, MAST2, CHERP, GNB2, SLC4A2, USF2, ELK1, GSK3A, PHRF1, LRRC45, DHX34, NADK, YKT6, C15orf62, CHMP1A, CRTC2, ZDHHC18, ATN1, EEF2,
KAT2A, PXN, RNF31, SLC2A4RG, ATAD3B, CIC, TRMT1, MED25, XAB2, MEN1, ITPR3, PBX2, SMARCD2, SCAP, SYDE1, AP2A1, H2AX, RPTOR, FZR1, RAB1B, FSCN1, CANT1, UBALD1, LASP1, BAHD1,
PFKL, RABL6, THOP1, MAP2K2, REPIN1, HCFC1, CAPN1, HSF1, MLLT1, ZNF710, TEX14BP, RTEL1, CABIN1, PRKACA, KLF16, ZC3H7B, SMARCB1, PRR12, ATP1A1, MAPKAPK2, HNRNPUL1, GGA3, VCP, FBRS, USP19,
TAOK2, QSOX2, GTPBP6, LONP1, KIFC1, CEP131, PKN3, SBNO2, MAP7D1, CD2BP2, GMEB2, BTBD2, CLPTM1, LMF2, CENPB, TMEM184B, TFE3, SLC39A7, RUSF1, EIF4H, SMARCD1, PRMT1, NIBAN2, FBXL6, SLC39A1,
CXXC1, PTOV1, SAFB, SF3A1, TAB1, SH3GLB2, PYGO2, GPS1, ISY1-RAB43, TBC1D9B, MYO9B, ATP13A1, CTDP1, SH3BP1, MAML1, ACADVL, CHTF18, PTMS, SEC24C, PEX5, SF3B4, NECTIN2, CLASRP, GDI1, MCM3AP,
MIGA2, AARS1, TRPC4AP, ENTR1, PI4KA, LEMD2, ADCY3, HNRNPM, GATAD2A, P4HB, DNAJC11, DAG1, HMGA1, DDX11, DENND4B, ANKRD52, CCHCR1, HNRNPUL2-BSCL2, ZNF865, ACTN4, ATG2A, TSPAN17, KIFC3, ADIPOR2, PACSIN2
